Organism: Canis lupus familiaris
Source: Gene Ontology annotations
Aspect: biological process
Evidence codes: IBA biological aspect of ancestor; IEA electronic annotation; ISS sequence or structural similarity

Genes annotated directly (8):
- AHSP (alpha hemoglobin stabilizing protein): involved in, IEA; IBA
- APOA1 (apolipoprotein A1): involved in, IEA; ISS
- APOA2 (apolipoprotein A2): involved in, ISS; IEA
- CALR (calreticulin): involved in, IEA; ISS
- CLU (clusterin): involved in, IEA; ISS
- GAPDH (glyceraldehyde-3-phosphate dehydrogenase): involved in, ISS
- NLK (nemo like kinase): involved in, ISS; IEA
- RAB21 (RAB21, member RAS oncogene family): involved in, ISS

Genes annotated directly: involved in, IEA (89):
CAMLG, SAXO1, CCNH, CDK7, BAG3, SYVN1, CBX4, TSC1, PPP1R10, DSG1, CCT3, LAMP1, AFM, RTN4, DNLZ, USP13, PEX6, RASSF2, BAG6, SEC16A, TMC6, SPPL2C, CBL, HCFC1, MARCHF7,
TNIP2, CHEK2, GTPBP4, SOX17, NOP53, MTMR9, CCT5, USP36, UBE2B, PIN1, RPL23, DSP, ATM, COG3, GLMP, TMEM88, AAK1, PINK1, SMAD7, PTEN, PHB1, PEX19, CRYAB, WDR81, CRYAA,
STX12, CCT6A, PAQR4, SOX4, CRTAP, EGLN3, GNAQ, TCP1, CFP, ATP1B1, NCLN, TAF9B, STK4, TELO2, GET1, PER3, COA8, FYRD1, PDCD10, CCT4, STUB1, EPHA4, TMC8, HIP1R, HIP1,
STXBP4, EP300, DVL1, P3H1, PRKN, NAA30, PIM2, USP19, COG7, PLPP3, MT-III, HYPK, MSX1, WFS1

Genes annotated directly: involved in, IBA (7):
A0A8I3MH27, A0A8I3MWT2, A0A8I3NHK3, A0A8I3PZH8, GPS1, HSP90AB1, MUL1

Genes annotated directly: involved in, IBA; IEA (11):
- A0A8I3MUC0
- BAG1 (BAG cochaperone 1)
- BAG2 (BAG cochaperone 2)
- BAG5 (BAG cochaperone 5)
- CDC37 (cell division cycle 37, HSP90 cochaperone)
- CDC37L1 (cell division cycle 37 like 1, HSP90 cochaperone)
- CSN3 (casein kappa)
- HSP90AA1 (heat shock protein 90 alpha family class A member 1)
- MDM4 (MDM4 regulator of p53)
- OTUD3 (OTU deubiquitinase 3)
- TRIM44 (tripartite motif containing 44)

GO term: protein stabilization
Any process involved in maintaining the structure and integrity of a protein and preventing it from degradation or aggregation.
Identifier: GO:0050821
Synonyms: positive regulation of protein stability; protein stabilisation
Parent terms: is a regulation of protein stability
